Organism: Homo sapiens
Source: Human Phenotype Ontology gene annotations

Genes with this phenotype in their diseases (2):
- CSPP1 (centrosome and spindle pole associated protein 1): Joubert syndrome with Jeune asphyxiating thoracic dystrophy (ORPHA:397715, occasional)
- KIAA0586 (KIAA0586): Joubert syndrome with Jeune asphyxiating thoracic dystrophy (ORPHA:397715, occasional)

Further genes annotated to more specific terms (20):
BMP2, COL11A2, EIF4A3, ERI1, FBN1, FERMT1, FGF16, FLNA, GNAS, HOXD13, LBR, LTBP3, NOG, PRKG2, RUNX2, SMC3, SMOC1, SRCAP, SVBP, TBX3

Phenotype: Abnormal 5th metacarpal morphology
Any abnormality of the fifth metacarpal bone.
Identifier: HP:0010013
Synonyms: Abnormality of the 5th long bone of hand; Abnormality of the 5th metacarpal
Parent terms: is a Abnormal metacarpal morphology
Child terms with annotated genes: Fifth metacarpal with ulnar notch (2); Synostosis involving the 5th metacarpal (4); Aplasia/Hypoplasia of the 5th metacarpal (16)
